ZBTB39 (zinc finger and BTB domain containing 39)
Homo sapiens, ChEA3 tissue library, retina

Content: genes co-expressed with the factor in samples of this tissue

Co-expressed genes (300):
TSTD2, ZSCAN9, TRIM24, TMEM169, MTF2, TRIM45, CCDC112, CRACD, PBRM1, FNBP1L, SMARCAD1, TRIM71, WDR48, PDE7A, TMEM218, CHD4, TNKS, UBTD2, NEK3, ADGRA3, CCNT2, CYP2R1, HDAC2, NSD3, CAVIN4,
CCNJ, DCP1A, ATXN7L2, AGPAT4, MEX3A, ZBTB26, NSUN6, KLHL23, PURG, TFDP2, MAPK8, PPIEL, WDR27, LDLRAD3, SESTD1, ZFTA, SIRT1, NBPF12, MASP2, BCL7A, SUPT20H, PTMA, ZNF22, RBM8A, PCGF3,
ZNF84, CCT6A2P, GTF3C4, DMTF1, TCERG1, CCT6A3P, SFPQ, EZH2, ZBTB5, STOX2, ANKRD50, XPR1, ZNF251, GREB1, RP11-551L14.8, ZNF202, PCDHB15, RNF214, ACVR2B, FAM117B, TMEFF1, C2orf68, MLLT10, AADAT, KIAA0408,
NAA16, HNRNPDL, E2F5, EIF3EP1, SNAPC3, VASH2, SVBP, ZFP69, PGBD1, DHX9, RBBP4, NAALAD2, MAP3K7, AGAP9, RP3-403A15.5, BUD13, RP4-635E18.9, PLEKHA8, MARCHF6, ARL5B, BTF3L4, MSANTD3-TMEFF1, FUBP1, WDR19, CCNA1,
HNRNPK, H3-3A, UBXN2B, SOX11, GRIP1, CCDC14, STMN1, DHX15, CELF1, HNRNPR, HNRNPA1L2, CNOT6, CEP170, DHX36, HNRNPH1, ZNF354A, SPIN1, ADGRL2, SPAST, UBR5, SINHCAF, YAE1, KDM1A, SPSB4, SEMA6C,
AGAP6, MED23, ZIC5, REM2, TTC14, ZNF117, DACH1, ZNF3, ERV3-1, RP4-777O23.3, ING3, ZIC2, SF3B1, SMARCA5, DCTN4, PMS1, CCDC34, ZNF697, SMARCD1, C8orf44, TGFBR1, ANAPC4, U2SURP, FGFBP3, C9orf72,
NRARP, AASDHPPT, DTX4, HMGB1, SRSF10, NAA40, NHLH1, SRSF3, YEATS2, NASP, USPL1, PTPRO, VANGL2, PHF14, PPWD1, MAML1, FNBP4, RBPJ, FAM76B, EMSY, TOX, ZBTB10, PRPF39, PRDM10, RNF38,
FAM13B, PANK3, TMTC4, CEP57, RCOR2, TEKT2, ZNF140, SRSF12, ANKRD49, AGER, RFXAP, RP11-488L18.4, STRIP1, ZNF300, ZC3H11A, PAX6, CNR1, RIMS3, HNRNPA0, HMGCR, PTF1A, ZDHHC11, CPSF6, DDX39B, CUX2,
TAF11, ZKSCAN7, DCAF16, ZFP62, UBXN7, CPAP, GSK3B, ROBO2, KMT5B, MACROH2A2, CREB1, SMARCC1, CDH12P2, NR2C1, CDC7, NKTR, NR2C2, CIBAR1, RP11-616K6.1, LMNB1, VCPKMT, WDCP, DLL1, SLC16A9, POLB,
LGR5, SNRNP200, NPY5R, ZNF664, RPSAP41, SETD5, CNOT10, EED, JAKMIP2, RNF175, NPR2, SLC4A8, SREK1, UHRF2, ZNF322, MTERF2, SLC25A36, SCUBE3, CNTRL, DYNC1I2, MARCKSL1, EPC2, FOXN4, BCL11A, BICD1,
RP11-248C1.3, PGAP1, SETDB1, IL18BP, PNISR, XRCC5, MRPS31, EPHA5, MRPS31P4, TRA2A, NFYA, WASF1, METAP1D, TET3, FZD5, RBM4B, SENP7, ZC2HC1A, MAP4K4, NWD2, ELOCP21, DCAF12, MARCKS, TDG, ZNF195,
SET, MEAF6, SRSF7, FANCC, SEPHS1, REV1, TIA1, SUDS3, C2CD5, ITGB3BP, HNRNPU, NUP160, AC007386.3, TSC1, ARGLU1, AGAP4, ZSCAN16, KIDINS220, GPHRB, C14orf39, CLEC4F, NFRKB, CD207, TUBB2B, BEND7
